# AAUUCGU

Organism: Gallus gallus
Source: miEAA, miRBase Seed family mature

microRNAs (1):
- gga-miR-10a-3p
